Organism: Rattus norvegicus
Source: Rat Genome Database disease ontology annotations
Evidence codes: ISO sequence orthology

Genes annotated directly (1):
- Atr (ATR checkpoint kinase): ISO from OMIM; ISO from ClinVar PMID:15987455

Disease: Cutaneous Telangiectasia and Cancer Syndrome, Familial
Identifier: DOID:9002856
Synonyms: familial cutaneous telangiectasia and oropharyngeal predisposition cancer syndrome; FCTCS
Parent terms: is a telangiectasis; is a disease of cellular proliferation; is a Oropharyngeal Neoplasms; is a alopecia
